Organism: Sus scrofa
Source: Gene Ontology annotations
Aspect: biological process
Evidence codes: IBA biological aspect of ancestor; IEA electronic annotation

Genes annotated directly (1):
- RPE65 (retinoid isomerohydrolase RPE65): involved in, IBA; IEA

GO term: zeaxanthin biosynthetic process
The chemical reactions and pathways resulting in the formation of zeaxanthin.
Identifier: GO:1901827
Synonyms: zeaxanthin anabolism; zeaxanthin biosynthesis; zeaxanthin formation; zeaxanthin synthesis
Parent terms: is a xanthophyll biosynthetic process
